Disease: congenital disorder of glycosylation Im
Species: Rattus norvegicus
Database: Alliance of Genome Resources disease annotations
Description: A congenital disorder of glycosylation I that is characterized by muscular hypotonia and ichthyosis and has material basis in homozygous mutation in the DOLK gene, which encodes the enzyme responsible for the final step of the de novo biosynthesis of dolichol phosphate, on chromosome 9q34.
Identifier: DOID:0080565
Synonyms: CDG1m; CDG Im; CDGIm; congenital disorder of glycosylation 1m; Congenital Disorder of Glycosylation Type 1M; congenital disorder of glycosylation, type Im
Parent terms: is a congenital disorder of glycosylation type I; is a autosomal recessive disease
Evidence codes: IEA electronic annotation

Associated genes (1):
- Dolk (dolichol kinase): implicated via orthology, IEA based on DOLK (Hsa)
